Organism: Macaca mulatta
Source: Gene Ontology annotations
Aspect: biological process
Evidence codes: IEA electronic annotation

Genes annotated directly (1):
- CH25H (cholesterol 25-hydroxylase): involved in, IEA

GO term: negative regulation of fusion of virus membrane with host plasma membrane
Any process that stops, prevents or reduces the frequency, rate or extent of fusion of virus membrane with host plasma membrane.
Identifier: GO:1903914
Synonyms: down regulation of fusion of virus membrane with host plasma membrane; down regulation of viral envelope fusion with host cell membrane; down regulation of viral envelope fusion with host membrane; down regulation of viral envelope fusion with host plasma membrane; down regulation of viral penetration via membrane fusion; down-regulation of fusion of virus membrane with host plasma membrane
Parent terms: is a negative regulation of viral process; is a negative regulation of cellular component organization; is a regulation of fusion of virus membrane with host plasma membrane
Regulates: negatively regulates fusion of virus membrane with host plasma membrane; negatively regulates symbiont entry into host cell
